Organism: Homo sapiens
Source: Harmonizome dataset GeneRIF Biological Term Annotations
Set type: biological term
Association: gene-biological term associations from literature-supported statements describing functions of genes
Measurement: association by literature curation

Genes (21):
- ABCB4 (ATP binding cassette subfamily B member 4)
- ABCG8 (ATP binding cassette subfamily G member 8)
- APEX1 (apurinic/apyrimidinic endodeoxyribonuclease 1)
- APOB (apolipoprotein B)
- APOE (apolipoprotein E)
- AR (androgen receptor)
- BIRC5 (baculoviral IAP repeat containing 5)
- CDX2 (caudal type homeobox 2)
- CYP7A1 (cytochrome P450 family 7 subfamily A member 1)
- ESR1 (estrogen receptor 1)
- ESR2 (estrogen receptor 2)
- HNF1A (HNF1 homeobox A)
- LEP (leptin)
- MECP2 (methyl-CpG binding protein 2)
- MICA (MHC class I polypeptide-related sequence A)
- NR1H4 (nuclear receptor subfamily 1 group H member 4)
- PNPLA3 (patatin like domain 3, 1-acylglycerol-3-phosphate O-acyltransferase)
- PRLR (prolactin receptor)
- SLC10A2 (solute carrier family 10 member 2)
- UGT1A (UDP glucuronosyltransferase family 1 member A complex locus)
- UGT1A1 (UDP glucuronosyltransferase family 1 member A1)

Set: cholelithiasis
Presence or formation of GALLSTONES in the BILIARY TRACT, usually in the gallbladder (CHOLECYSTOLITHIASIS) or the common bile duct (CHOLEDOCHOLITHIASIS). (Experimental Factor Ontology, EFO_0004799)
